# Enrofloxacin

Organism: Homo sapiens
Source: DSigDB
Evidence: PubChem bioassay activity

Targets (3):
- EHMT2 (euchromatic histone lysine methyltransferase 2): Potency 31.6228 uM
- SLC5A7 (solute carrier family 5 member 7)
- PTBP1 (polypyrimidine tract binding protein 1)
